Organism: Bos taurus
Source: Gene Ontology annotations
Aspect: cellular component
Evidence codes: IEA electronic annotation

Genes annotated directly (1):
- COX10: part of, IEA

Further genes annotated to more specific terms (50):
LOC132343845, A0A3Q1M1C3, COX5A, UQCRB, COXFA4, COX6C, COX6A1, LOC132344161, A0ABI0NMN6, COX6B1, COX8A, MT-CO1, A0A3Q1LKB8, LOC132346172, UQCRQ, MT-CO3, LOC101903567, UQCR10, COX7A1, CYC1, COX2, UQCRH, UQCR11, LOC783202, COX3,
UQCRC2, A0A3Q1LTU9, E1BAV7, COX4I1, COX5B, COX8B, A0A3Q1MCJ8, COX7A2, CYTB, A0A3Q1MZQ1, COX1, UQCRC1, COX7C, A0A3Q1M6L2, A0A3Q1M7H9, COX7B, LOC101906743, COX6A2, A0A3Q1LGX7, COX6B2, A0A3Q1M132, LOC132343906, COX4I2, UQCRFS1, COX7A2L

GO term: cytochrome complex
A protein complex in which at least one of the proteins is a cytochrome, i.e. a heme-containing protein involved in catalysis of redox reactions.
Identifier: GO:0070069
Parent terms: is a catalytic complex
Child terms with annotated genes: respiratory chain complex III (12); respiratory chain complex IV (38)
